microRNA set: Type II interferon signaling (IFNG)
Species: Homo sapiens
Database: miEAA, miRPathDB WikiPathways mature

microRNAs (14):
hsa-miR-125a-5p, hsa-miR-146a-5p, hsa-miR-155-5p, hsa-miR-15b-5p, hsa-miR-200c-5p, hsa-miR-21-5p, hsa-miR-34a-5p, hsa-miR-4288, hsa-miR-550a-3p, hsa-miR-626, hsa-miR-632, hsa-miR-654-3p, hsa-miR-6728-5p, hsa-miR-6876-3p
